Gene list: TG(14:0/20:3(5Z,8Z,11Z)/20:4(8Z,11Z,14Z,17Z))
Species: Homo sapiens
Database: Harmonizome dataset HMDB Metabolites of Enzymes
Link: http://www.hmdb.ca/metabolites/HMDB42446
Set type: metabolite
Association: protein-metabolite associations by manual literature curation
Measurement: association by literature curation

Genes (34):
- PLB1 (phospholipase B1)
- CES1 (carboxylesterase 1)
- CPT2 (carnitine palmitoyltransferase 2)
- APOA1 (apolipoprotein A1)
- CPT1B (carnitine palmitoyltransferase 1B)
- LIPG (lipase G, endothelial type)
- APOA5 (apolipoprotein A5)
- CD36 (CD36 molecule (CD36 blood group))
- MOGAT2 (monoacylglycerol O-acyltransferase 2)
- SLC27A1 (solute carrier family 27 member 1)
- CEL (carboxyl ester lipase)
- LIPC (lipase C, hepatic type)
- CPT1A (carnitine palmitoyltransferase 1A)
- MGLL (monoglyceride lipase)
- LPL (lipoprotein lipase)
- PNPLA4 (patatin like domain 4, phospholipase and triacylglycerol lipase)
- PNLIPRP2 (pancreatic lipase related protein 2 (gene/pseudogene))
- APOE (apolipoprotein E)
- PNLIPRP1 (pancreatic lipase related protein 1)
- PNPLA3 (patatin like domain 3, 1-acylglycerol-3-phosphate O-acyltransferase)
- PNLIP (pancreatic lipase)
- DGAT2 (diacylglycerol O-acyltransferase 2)
- APOA4 (apolipoprotein A4)
- P4HB (prolyl 4-hydroxylase subunit beta)
- MTTP (microsomal triglyceride transfer protein)
- CETP (cholesteryl ester transfer protein)
- LIPF (lipase F, gastric type)
- LIPA (lipase A, lysosomal acid type)
- APOB (apolipoprotein B)
- MOGAT3 (monoacylglycerol O-acyltransferase 3)
- DGAT1 (diacylglycerol O-acyltransferase 1)
- LIPE (lipase E, hormone sensitive type)
- MOGAT1 (monoacylglycerol O-acyltransferase 1)
- APOC3 (apolipoprotein C3)
